NAD+ metabolic process
Sus scrofa, Gene Ontology annotations

The chemical reactions and pathways involving nicotinamide adenine dinucleotide (NAD+), a coenzyme that interconverts with its reduced form, NADH, in many redox and catabolic reactions.

Identifier: GO:0019674
Synonyms: NAD (oxidized) metabolic process; NAD (oxidized) metabolism; NAD metabolic process; NAD metabolism; nicotinamide adenine dinucleotide metabolic process; nicotinamide adenine dinucleotide metabolism
Parent terms: is a purine nucleotide metabolic process; is a nicotinamide nucleotide metabolic process
Child terms with annotated genes: glycerol-3-phosphate shuttle (1); NADP+ biosynthetic process (3); NAD+ biosynthetic process (17); NAD+ catabolic process (5); malate-aspartate shuttle (7)
Aspect: biological process
Evidence codes: IBA biological aspect of ancestor; IEA electronic annotation; ISS sequence or structural similarity

Genes annotated directly (6):
- KMO (kynurenine 3-monooxygenase): involved in, ISS; IEA
- MDH1B (malate dehydrogenase 1B): involved in, IBA
- ME1 (malic enzyme 1): involved in, IEA
- NADK2 (NAD kinase 2, mitochondrial): involved in, IEA; IBA
- PC (pyruvate carboxylase): involved in, IEA
- VCP (valosin containing protein): involved in, IEA

Further genes annotated to more specific terms (30):
- GPD2 (glycerol-3-phosphate dehydrogenase 2)
- SLC25A13 (solute carrier family 25 member 13)
- ASPDH (aspartate dehydrogenase domain containing)
- MDH1 (malate dehydrogenase 1)
- NMNAT1 (nicotinamide nucleotide adenylyltransferase 1)
- NADSYN1 (NAD synthetase 1)
- NMRK2 (nicotinamide riboside kinase 2)
- IDO2 (indoleamine 2,3-dioxygenase 2)
- NMNAT2 (nicotinamide nucleotide adenylyltransferase 2)
- EEF1D (eukaryotic translation elongation factor 1 delta)
- MDH2 (malate dehydrogenase 2)
- SARM1 (sterile alpha and TIR motif containing 1)
- NUDT12 (nudix hydrolase 12)
- NMNAT3 (nicotinamide nucleotide adenylyltransferase 3)
- SLC25A51 (solute carrier family 25 member 51)
- PARP14 (poly(ADP-ribose) polymerase family member 14)
- KYNU (kynureninase)
- SLC25A22 (solute carrier family 25 member 22)
- NAMPT (nicotinamide phosphoribosyltransferase)
- NADK (NAD kinase)
- QPRT (quinolinate phosphoribosyltransferase)
- GOT2 (glutamic-oxaloacetic transaminase 2)
- HAAO (3-hydroxyanthranilate 3,4-dioxygenase)
- SLC25A12 (solute carrier family 25 member 12)
- AFMID (arylformamidase)
- NUDT17 (nudix hydrolase 17)
- NNMT (nicotinamide N-methyltransferase)
- NAPRT (nicotinate phosphoribosyltransferase)
- GOT1 (glutamic-oxaloacetic transaminase 1)
- IDO1 (indoleamine 2,3-dioxygenase 1)
